Organism: Homo sapiens
Source: MSigDB 2026.2.Hs, GO molecular function

Members (5):
- SLC22A15 (solute carrier family 22 member 15)
- SLC22A4 (solute carrier family 22 member 4)
- SLC22A5 (solute carrier family 22 member 5)
- SLC6A12 (solute carrier family 6 member 12)
- SLC6A20 (solute carrier family 6 member 20)

Gene set: GOMF_AMINO_ACID_BETAINE_TRANSMEMBRANE_TRANSPORTER_ACTIVITY
amino-acid betaine transmembrane transporter activity
Exact source: GO:0015199
